Gene group: Phosphofructokinase family (PFK)
Species: Homo sapiens
Database: HGNC gene groups
Description: Phosphofructokinase (PFK) catalyses the phosphorylation of fructose 6-phosphate (F6P) to fructose 1,6-bisphosphate (F1,6BP) and plays a central role in the glycolytic pathway. The human enzymes are encoded by 3 paralogous genes: PFKM, PFKL and PFKP. While the isoforms were named for the tissue that they are prevalent or originally found (muscle, liver and platelet respectively) they are not limited to these tissues. The functional enzyme is a tetramer and can be formed from one or more isoforms. The kinetic/regulatory properties vary with subunit composition. References: PMID:2970843.
Identifier: HGNC group 3556

Members (3):
- PFKL (phosphofructokinase, liver type)
- PFKM (phosphofructokinase, muscle)
- PFKP (phosphofructokinase, platelet)
